Organism: Homo sapiens
Source: ChEA3 tissue library, other lower GI
Content: genes co-expressed with the factor in samples of this tissue

Co-expressed genes (299):
ATF7, BACE1, FBXW8, HSPA12A, ERMAP, GPR137B, JAKMIP3, UNC119B, SRGAP2, LARP6, APBA1, SCN8A, SHC3, APBB2, CDK2AP1, MORC2, PDPR, BAG3, AMMECR1L, PATL1, PHB1P9, WASHC5, CYP2U1, CTC-281F24.5, FOXL2NB,
SCD, UBAP2L, PTPN21, CLSTN2, YLPM1, SH3BP5, SELENON, ELMO2, TANC2, UBFD1, FAM53C, PRICKLE1, IDS, DUXAP9, NBPF8, R3HDM2, RAB40A, FOXC1, ZFP92, HNRNPA1P49, TEX261, RP4-631H13.6, PRRX1, TNFRSF10D, PIP4P2,
ANKFY1, MTND1P11, DRAM1, TBC1D2B, ANTXR1, CDC42EP3, KIF26B, EHBP1, ZRANB1, USP10, GPR107, ASNS, TBCE, ARL2BP, HNRNPA1P59, GALNT2, EMC1, ZNF516, SLC2A10, FADS2, LRRC37A17P, UBE2V1, UST, AC093616.4, SH3PXD2A,
BDKRB2, ZNF629, MXRA7, HOXD10, PCDHGA7, RP11-266K4.1, FOXD1, ZNF512, MYO1H, PDGFRB, NBPF3, PHF21A, ZKSCAN2, ZFP90, MYO5A, OGFRL1, HOXA1, TCAF1P1, EPN2, KIAA1549L, FAM168A, NUTM2D, EP400, GRIN2A, CH17-5A7.1,
ELOA, TNFRSF10B, CRTC3, XYLT1, NPIPP1, RUNX2, ALDH1L2, CSNK2A1, SIAH2, EGFR, ANKRD40, TEAD1, RCC2, KCTD7, SNAI2, MCMDC2, RGP1, ACVR1, SPTLC1, DBH, PCDHGB1, TRIM17, PCDHGA4, SEMA5A, C14orf132,
ZCCHC24, MIPEP, HCG9P5, KLF17P2, PCDHGA3, GOLM2, SRPX2, RIC1, SETD7, EDA2R, WASHC2C, LL22NC03-80A10.6, FAP, ACBD3, SLC30A5, ASAP1, GAPDHS, CLCN6, LRRC37A16P, SALL2, PCDHGB5, ZNF337, USP30, ST7, KIRREL1,
RNF185, NT5E, FAM220A, ARMCX4, SHANK1, PRDM4, PRICKLE2, SERINC4, FMN2, ZHX3, XPOT, SLC16A2, MARCHF4, ASS1P12, MRPS31P4, S1PR3, IRS1, PCDHGB2, LOXL2, SNCAIP, BAHD1, JRK, FOXJ2, PARP16, TAF1,
SPIRE1, FBXL7, AC009336.19, PTPRS, TPM4, TIMP2, COX5BP6, HDAC3, DKK3, RP11-815J4.6, RP11-690I21.1, NAV1, TMED7-TICAM2, MMP14, STARD13, DDR2, ATP10D, PDE7B, EIF2AK3, GS1-184P14.2, PTPN9, SNRPCP16, TPTE2, RP11-438J1.1, SNRPCP13,
MARF1, LOX, LTBP2, CYP2F2P, DOCK1, DUXAP8, UBQLN2, AC000078.5, TBX3, TMEM39A, ATP8B2, CREB3L2, PCDHGA11, KPNA6, LMLN, DDIT4L, ADARB1, HIVEP2, GPR176, PABPC1L2A, CHST3, MTHFD1L, PCDHGB7, GLI2, RAI14,
DONSON, ZNF410, WNT5A, PCDHGB3, SSPN, TNFAIP1, RP11-17P16.2, LRRC37BP1, DIP2C, CECR7, GLIS2, RP11-10K17.3, C1QTNF9B, CUX1, CTTNBP2NL, TTC28, TP53TG3D, NID1, ADORA1, AC011043.1, VIM, GATAD2B, TRAM2, BDNF, FRMD6,
TGFBI, ATP2B4, ERMP1, MLLT11, STX6, SEC31A, TMEM184B, KLC2, RP11-12A20.6, ARHGAP21, CTD-2008P7.6, CH17-472G23.1, PLBD2, AMPD2, PCDHGA2, SETMAR, ITPRIPL2, NPR2, MMP2, FBLN5, FAM90A2P, ADAM12, PER3, POLR3D, TSHZ3,
CASTOR2, SEC22B, NUTM2B, MDC1, WNK1, TAOK1, AMZ1, FBXO10, YTHDF3, GPNMB, SEPTIN11, STS, ATMIN, TMEM132B, PFN1P6, GPN1, EHD3, GANC, C1QTNF7, C6orf89, PRKCA, RP11-723O4.3, PXDN, AC000041.10

Transcription factor: ZNF275 (zinc finger protein 275)
